# HP_GRANULOMATOSIS

Organism: Homo sapiens
Source: MSigDB 2026.2.Hs, Human Phenotype Ontology

Granulomatosis. A granulomatous inflammation leading to multiple granuloma formation, which is a specific type of inflammation. A granuloma is a focal compact collection of inflammatory cells, mononuclear cells predominating, usually as a result of the persistence of a non-degradable product and of active cell mediated hypersensitivity. [https://orcid.org/0000-0002-0736-9199, PMID:10908370, PMID:937513]

Members (13):
- ASAH1 (N-acylsphingosine amidohydrolase 1)
- CCDC91 (coiled-coil domain containing 91)
- CTLA4 (cytotoxic T-lymphocyte associated protein 4)
- CYBA (cytochrome b-245 alpha chain)
- CYBB (cytochrome b-245 beta chain)
- DOCK2 (dedicator of cytokinesis 2)
- HLA-DPA1 (major histocompatibility complex, class II, DP alpha 1)
- HLA-DPB1 (major histocompatibility complex, class II, DP beta 1)
- IKBKG (inhibitor of nuclear factor kappa B kinase regulatory subunit gamma)
- NCF1 (neutrophil cytosolic factor 1)
- NCF2 (neutrophil cytosolic factor 2)
- PRTN3 (proteinase 3)
- PTPN22 (protein tyrosine phosphatase non-receptor type 22)

Exact source: HP:0002955
